# Insulin autoimmune syndrome

Organism: Homo sapiens
Source: DisGeNET, all sources
Class: Disease or Syndrome

Score below 0.1, mostly text-mined (6):
HLA-DRB1, RBM45, ALB, IARS1, IGF1, INSR

UMLS: C0854359
